PMC5788601-oncotarget-09-1813-s002.docx-0-GENES REGIONS IN GAIN REGIONS IN DM Vs Controls N 995 DMPK
Homo sapiens, Enrichr library Rummagene kinases

Study: PMC5788601
Set type: gene sets mined from supplementary tables of open-access papers
Resource: https://rummagene.com/

Genes (292):
ABCB10, ABL2, ACBD3, ACBD6, ACP6, ACTA1, ACTN2, ADAM15, ADAMTS16, ADAMTS4, ADAMTSL4, ADAR, ADCY10, ADCY2, ADIPOR1, ADORA1, ADSS2, AGT, AHCTF1, AHRR, AIDA, AIM2, AKT3, ALDH9A1, ANGEL2,
ANGPTL1, ANKH, ANKRD33B, ANKRD34A, ANKRD35, ANKRD45, ANP32E, ANXA9, APCS, APH1A, APOA2, APOBEC4, ARF1, ARHGAP30, ARHGEF11, ARHGEF2, ARID4B, ARL8A, ARNT, ARPC5, ARV1, ASCL5, ASH1L, ASPM, ASTN1,
ATF3, ATF6, ATP1A2, ATP1A4, ATP1B1, ATP2B4, ATP6V1G3, ATP8B2, ATPSCKMT, AVPR1B, AXDND1, B3GALNT2, B3GALT2, B4GALT3, BATF3, BCAN, BCL9, BECN2, BGLAP, BLZF1, BNIPL, BOLA1, BPNT1, BRD9, BRINP2,
BRINP3, BROX, BTG2, C2CD4D, C4BPA, CA14, CACNA1E, CACNA1S, CACYBP, CADM3, CAMK1G, CAMSAP2, CAPN2, CAPN8, CAPN9, CASQ1, CATSPERE, CCDC127, CCDC181, CCDC185, CCDC190, CCSAP, CCT3, CCT5, CD160,
CD1D, CD244, CD247, CD34, CD46, CD48, CD55, CD5L, CD84, CDC42BPA, CDC42SE1, CDC73, CDK18, CELF3, CENPF, CENPL, CEP170, CEP350, CEP72, CERS2, CFAP126, CFAP141, CFAP45, CFAP90, CFH,
CFHR1, CFHR2, CFHR3, CFHR4, CGN, CHD1L, CHI3L1, CHIT1, CHML, CHRM3, CHRNB2, CHTOP, CIART, CKS1B, CLK2, CMBL, CNIH3, CNIH4, CNST, CNTN2, COA6, COG2, COLGALT2, COPA, COQ8A,
COX20, CR1, CR1L, CR2, CRABP2, CRB1, CRCT1, CREB3L4, CREG1, CRNN, CRP, CRTC2, CTNND2, CTSE, CTSK, CTSS, CYB5R1, DAP, DAP3, DARS2, DCAF6, DCAF8, DCST1, DCST2, DDR2,
DDX59, DEDD, DEGS1, DENND1B, DENND4B, DESI2, DHX9, DISC1, DISP1, DNAH14, DNAH5, DNM3, DPM3, DPT, DRC8, DSTYK, DTL, DUSP10, DUSP12, DUSP23, DYRK3, ECM1, EDARADD, EDEM3, EFNA1,
EFNA3, EFNA4, EGLN1, EIF2D, ELF3, ELK4, ENAH, ENSA, ENTREP3, EPHX1, EPRS1, ERO1B, ESRRG, ETNK2, ETV3, ETV3L, EXO1, EXOC3, EXOC8, F11R, F13B, F5, FAM163A, FAM20B, FAM78B,
FAM89A, FASLG, FASTKD3, FBXL7, FBXO28, FCAMR, FCER1A, FCER1G, FCGR1A, FCGR1BP, FCGR2A, FCGR2B, FCGR2C, FCGR3A, FCGR3B, FCMR, FCRL1, FCRL2, FCRL3, FCRL5, FCRL6, FCRLA, FCRLB, FDPS, FH,
FLAD1, FLG2, FLVCR1, FMN2, FMO1, FMO2, FMO3, FMO5, FMOD, G0S2, GABPB2, GALNT2, GARIN4, GATAD2B, GBA1, GGPS1, GJA5, GJA8, GJC2, GLRX2, GLUL, GNG4, GNPAT, GOLPH3L, GOLT1A,
GON4L, GORAB, GPA33, INAVA, MINDY1, NAXE, NIBAN1, ODR4, OTULINL, RUMY1, RUMY2, RUMY3, RUMY4, SPATA46, STUM, UTP25, YY1AP1
